# positive regulation of interleukin-1 beta production (GO:0032731)

Organism: Homo sapiens
Source: miEAA, GO Annotations mature

microRNAs (2):
hsa-miR-144-3p, hsa-miR-206
